# notochord formation

Organism: Bos taurus
Source: Gene Ontology annotations
Aspect: biological process
Evidence codes: IEA electronic annotation; ISS sequence or structural similarity

The formation of the notochord from the chordamesoderm. The notochord is composed of large cells packed within a firm connective tissue sheath and is found in all chordates at the ventral surface of the neural tube. In vertebrates, the notochord contributes to the vertebral column.

Genes annotated directly (1):
- CRB2 (crumbs cell polarity complex component 2): involved in, ISS; IEA

Identifier: GO:0014028
Parent terms: is a anatomical structure formation involved in morphogenesis; part of nervous system development; part of notochord morphogenesis
